Organism: Xenopus tropicalis
Source: Alliance of Genome Resources disease annotations
Evidence codes: IEA electronic annotation

Associated genes (1):
- tmem107 (transmembrane protein 107): implicated via orthology, IEA based on TMEM107 (Hsa)

Disease: orofaciodigital syndrome XVI
An orofaciodigital syndrome that has material basis in homozygous or compound heterozygous mutation in the TMEM107 gene on chromosome 17p13.
Identifier: DOID:0080254
Synonyms: OFD16; OFDS XVI; oral-facial-digital syndrome, type XVI
Parent terms: is a autosomal recessive disease; is a orofaciodigital syndrome
